# positive regulation of T cell differentiation in thymus

Organism: Canis lupus familiaris
Source: Gene Ontology annotations
Aspect: biological process
Evidence codes: IEA electronic annotation

Any process that activates or increases the frequency, rate or extent of T cell differentiation in the thymus.

Genes annotated directly (2):
- IHH (Indian hedgehog signaling molecule): involved in, IEA
- RASGRP1 (RAS guanyl releasing protein 1): involved in, IEA

Identifier: GO:0033089
Synonyms: positive regulation of thymic T cell differentiation; positive regulation of thymocyte cell differentiation; positive regulation of thymocyte differentiation
Parent terms: is a regulation of T cell differentiation in thymus; is a positive regulation of T cell differentiation
Regulates: positively regulates T cell differentiation in thymus
